17404395-TableS1c
Homo sapiens, Harmonizome dataset GeneSigDB Published Gene Signatures

Study: PMID:17404395
Link: http://genesigdb.org/genesigdb/signaturedetail.jsp?signatureId=17404395-TableS1c
Set type: PubMedID
Association: gene-PubMedID associations by PubMedID of publication reporting gene signature
Measurement: association by data aggregation

Genes (40):
GADD45A, SLC34A1, ANGPTL4, CDK2AP1, ITGB1, PSME1, TAF4, EIF5, ENC1, DNAJA1, HIVEP2, NFIL3, LMCD1, AP2S1, ARSJ, TRAFD1, KLF6, PLK2, SLC29A1, ARHGEF11, TOB2, GADD45B, DDX3X, CD59, PSMA6,
AHR, WEE1, ZFP36L1, EIF4A2, IFI27, B3GNT5, HSPA1A, ETS1, TRIM22, ATF4, IRF1, ZNF8, PNPT1, CD1C, MYC
